Gene set: hsa-miR-33a
Species: Homo sapiens
Database: Harmonizome dataset TargetScan Predicted Nonconserved microRNA Targets
Description: microRNA 33a. microRNAs (miRNAs) are short (20-24 nt) non-coding RNAs that are involved in post-transcriptional regulation of gene expression in multicellular organisms by affecting both the stability and translation of mRNAs. miRNAs are transcribed by RNA polymerase II as part of capped and polyadenylated primary transcripts (pri-miRNAs) that can be either protein-coding or non-coding. The primary transcript is cleaved by the Drosha ribonuclease III enzyme to produce an approximately 70-nt stem-loop precursor miRNA (pre-miRNA), which is further cleaved by the cytoplasmic Dicer ribonuclease to generate the mature miRNA and antisense miRNA star (miRNA*) products. The mature miRNA is incorporated into a RNA-induced silencing complex (RISC), which recognizes target mRNAs through imperfect base pairing with the miRNA and most commonly results in translational inhibition or destabilization of the target mRNA. The RefSeq represents the predicted microRNA stem-loop. [provided by RefSeq, Sep 2009] (NCBI Entrez Gene Database, 407039)
Link: http://www.targetscan.org/cgi-bin/targetscan/vert_70/targetscan.cgi?mirg=hsa-miR-33a
Set type: microRNA
Association: target gene-microRNA associations predicted using nonconserved miRNA seed sequences
Measurement: association by computational motif search

Genes (394):
APH1B, CCDC91, CLSPN, NAT8, PNMA1, STON1, MTRNR2L3, ROS1, C5orf47, FOXP4, IL2RB, SPACA5, HTATSF1, VPS13B, WDR72, CRISP3, KCNJ3, DENND1B, CNGB3, PLG, LIPI, PLAC8, RPS6KA3, TMEM33, TXNRD2,
FBXO47, DLK1, CCL5, ZNF140, CROT, SLC16A1, MAPK14, CD1A, STATH, MTRNR2L9, BEND7, CCNYL1, GOLGA6C, MAP3K1, METTL21A, TPH2, APOOL, KCNQ5, EGLN3, RPE, WDR20, DSC3, PLPPR4, WIPF2, RCHY1,
POLR3B, EID1, EGFLAM, KALRN, SLC13A1, PTPRJ, TIMM13, SECISBP2L, IRX2, ZNF615, SLC39A14, SGCB, EMC4, RMI2, PRDM2, MAOA, SELENOF, MME, CREBRF, BMPER, GCSH, CDK5R1, ARMC8, PIEZO2, SLC14A1,
NAP1L3, ABRA, SERPINA10, ZBTB34, HBS1L, ARMCX5, SVIP, ADA2, FAM120A2P, KCNK13, PLEKHM3, FAM8A1, GSPT2, MEIS2, XKR5, TAS2R20, PHF6, RMDN1, ITPRIP, MPPED2, RNF128, ADCY9, LCA5, RAB33B, TNFRSF21,
MYOCD, DNTT, KL, PCM1, PGR, GPX7, FGL2, PPP6C, GPR15LG, B3GALT2, NAP1L2, PIBF1, ESCO1, C19orf25, TBCK, HAS2, THSD7A, SNPH, FCF1, KCNA4, SOX9, ANKRD29, PCDHAC1, TRAPPC13, ZFAND4,
ARID1B, SLC10A7, KIF6, ENOSF1, ERCC4, YDJC, CHD1, ANO6, ADH6, KCNK5, USP45, MFAP1, RCAN1, MGAT2, ADAM12, CC2D2A, TSHZ1, GPD2, SERPINF1, NR6A1, TPMT, WIF1, HRNR, VMAC, VCPIP1,
POSTN, SLITRK2, BCAP29, APLF, CLEC3A, SLC25A43, SHISA9, MANEA, RRP7A, PRKCE, SRP19, TENT5A, WASHC4, AGBL2, SLC4A10, RAB37, ABCE1, C8orf88, SCN8A, GOPC, ING3, FHIP2A, KLHL14, MKRN2, FCHO2,
BRD10, DYRK3, FAM53C, USF3, CAND1, CLXN, SUMO1, CCL2, PCDH7, PUS7L, PGM3, PAX4, CPE, FGA, KCNE1, KLK9, SORCS2, GCSAML, LRRC19, AGTPBP1, MTRF1L, MLLT10, EHHADH, CHODL, STXBP5,
TYW5, RRP15, FCGR2B, RNF180, NDUFA5, MRPL33, TXLNB, RNF34, ZNF300, FLVCR1, PPP1R3C, PUS7, SMU1, PSMD1, KCNS3, MSR1, BANK1, RIOK2, SLC26A4, PTPN13, ZNF385C, NEBL, CASS4, NOMO1, TACC1,
TMPO, PPP2R2C, ZNF547, AIDA, TFPI2, SYNJ2BP, TERB2, MSTN, IL12B, UBA2, FOXF1, KCTD16, LGI1, PEX6, IFT57, TNS1, KIF3C, TFPI, SYCP2, VPS13A, ARL5B, RASA1, BCOR, USH2A, CCL11,
ANKRD6, TMED7, RAB1A, NAAA, ZNF207, MBNL3, SALL3, C11orf58, DDX24, CUL5, BLZF1, NOM1, CCL18, SH3GL1, THEM4, SKIC3, MMP28, WHAMM, RAB23, AFF2, BEND6, CD3G, LCP1, ENTR1, PAQR7,
ENDOD1, LGALSL, COL4A1, XK, TTC4, EEA1, SLC39A8, MMP20, ABI1, ATP6V0E1, CCDC102A, KCTD20, MTCL3, RCN1, ZNF441, CLCF1, ZRANB2, NIPAL2, GRAMD2B, ATP11C, TBC1D8B, NEU1, CERK, MMUT, KIAA0408,
ZBED1, IRS1, BARX2, SLC30A8, HACD1, APOBEC2, ASAP1, CALCRL, EIF5AL1, CC2D1B, ZNF81, NPHS2, YWHAH, TTC13, ZNF148, SH2D4B, SLC17A6, LIN52, ENTPD1, ZNF286A, CT55, CLPX, HTN3, STAG3L4, WDR47,
ZNF624, ZEB2, NAV3, EBF3, NEFL, MEP1A, PRPF4, PCK1, PDE7A, CBARP, KCNJ1, GPR132, CCL4L2, CCL4L1, ZNF831, SMAD4, ANKFY1, C10orf90, PAM, PGAP1, CCT3, MLANA, EBAG9, PLCXD3, SLC19A4P,
RAB5A, KCNS2, PRPF39, TOB2, ALKBH1, SMCHD1, MAGEA5P, FRZB, LOC100533997, TIGAR, ZFYVE16, SGTB, NDUFA10, PHF14, BBX, RAPGEF6, UBE2D1, ERAP1, PCDH18, ERO1B, SLC22A15, RAG1, RPS6KB1, PTPRO, DNAH11,
TNFRSF9, JMY, PCP4, BCL10, ZNF675, SLITRK5, RPF1, ZNF583, ICE1, SYNPO2, SLITRK3, PDPN, IQCH, KCNJ16, PPM1E, CRISP2, ARSD, ZNF286B, GTSF1L
